GO term: proton-transporting V-type ATPase complex
Species: Macaca mulatta
Database: Gene Ontology annotations
Description: A proton-transporting two-sector ATPase complex that couples ATP hydrolysis to the transport of protons across a concentration gradient. The resulting transmembrane electrochemical potential of H+ is used to drive a variety of (i) secondary active transport systems via H+-dependent symporters and antiporters and (ii) channel-mediated transport systems. The complex comprises a membrane sector (V0) that carries out proton transport and a cytoplasmic compartment sector (V1) that catalyzes ATP hydrolysis. V-type ATPases are found in the membranes of organelles such as vacuoles, endosomes, and lysosomes, and in the plasma membrane.
Identifier: GO:0033176
Synonyms: hydrogen-translocating V-type ATPase complex
Parent terms: is a proton-transporting two-sector ATPase complex; is a cation-transporting ATPase complex; is a ATPase complex
Child terms with annotated genes: vacuolar proton-transporting V-type ATPase complex (28); proton-transporting V-type ATPase, V0 domain (14); proton-transporting V-type ATPase, V1 domain (14); plasma membrane proton-transporting V-type ATPase complex (1)
Aspect: cellular component
Evidence codes: IBA biological aspect of ancestor; IEA electronic annotation

Genes annotated directly (2):
- ATP6AP1 (ATPase H+ transporting accessory protein 1): part of, IBA
- ATP6V1D (ATPase H+ transporting V1 subunit D): part of, IBA; IEA

Genes annotated directly: part of, IEA (4):
ATP6V0D1, ATP6V1C1, ATP6V0A2, ATP6V1G1

Further genes annotated to more specific terms (28):
ATP6V1E1 SPAAR ATP6V0B VMA12 TCIRG1 ATP6V1G3 ATP6V0D2 ATP6V1C2 F7E5P0 ATP6V1B1 ATP6V0A4 ATP6V1G2 ATP6V0C ATP6V1F ATP6V0A1 ATP6V1A LOC107000847 ATP6V0E1 LOC712644 ATP6AP2 ATP6V1H ATP6V1B2 ATP6V1E2 ATP6V0E2 DPH2
LOC114669790 LOC114677611 VMA22
